Organism: Schizosaccharomyces pombe
Source: PomBase single-locus phenotype annotations

Genes whose perturbation gives this phenotype (2):
- pob3 (histone H2A-H2B chaperone, FACT complex subunit Pob3): pob3delta (deletion, Chromatin immunoprecipitation experiment) PMID:31837996
- htb1 (histone H2B Htb1): htb1-K119R (amino_acid_mutation, Not assayed or wild type, Chromatin immunoprecipitation experiment) PMID:31837996

Phenotype: protein displaced from 5' end to 3' end of RNA polymerase II-transcribed genes
A cell phenotype observed in the vegetative growth phase of the life cycle in which the distribution of a protein localized to chromatin along the length of genes that can be transcribed by RNA polymerase II is altered such that more of the protein is present at the 3' end, and less at the 5' end, than normal.
Identifier: FYPO:0007834
Synonyms: decreased protein localization to chromatin at 5' end of RNA polymerase II-transcribed genes with increased localization towards 3' end; protein displaced from 5' end to 3' end of RNA polymerase II-transcribed genes during vegetative growth
Parent terms: is a abnormal protein distribution along RNA polymerase II-transcribed genes
